box H/ACA telomerase RNP complex
Sus scrofa, Gene Ontology annotations

A box H/ACA ribonucleoprotein complex that contains the RNA component of vertebrate telomerase, the enzyme essential for the replication of chromosome termini in most eukaryotes. This ribonucleoprotein complex is a structural box H/ACA RNP, which does not have the catalytic pseudouridylation function shared by the majority of H/ACA RNPs present in the cell.

Identifier: GO:0090661
Parent terms: is a box H/ACA RNP complex; is a nuclear protein-containing complex; part of telomerase holoenzyme complex
Aspect: cellular component
Evidence codes: IEA electronic annotation

Genes annotated directly (3):
- GAR1 (GAR1 ribonucleoprotein): part of, IEA
- NOP10 (NOP10 ribonucleoprotein): part of, IEA
- DKC1 (dyskerin pseudouridine synthase 1): part of, IEA
